Disease: King Denborough syndrome
Species: Caenorhabditis elegans
Database: Alliance of Genome Resources disease annotations
Description: A myopathy that is characterized by distinctive facies, ptosis, downslanted palpebral fissures, widely spaced eyes, epicanthal folds, low-set ears, malar hypoplasia, micrognathia, high-arched palate, clinodactyly, single palmar crease, pectus excavatum, winging of the scapulae, lumbar lordosis, and mild thoracic scoliosis. Pathogenic variants in RYR1 have been found in some individuals with King-Denborough syndrome.
Identifier: DOID:0080990
Synonyms: Anesthetic-induced malignant hyperpyrexia in children; King syndrome
Parent terms: is a autosomal dominant disease; is a syndrome; is a myopathy; is a malignant hyperthermia
Evidence codes: IEA electronic annotation

Associated genes (1):
- unc-68 (Ryanodine receptor): implicated via orthology, IEA based on RYR1 (Hsa)
